Phenotype: impaired complement alternative pathway
Species: Mus musculus
Database: Mouse Genome Informatics, Mammalian Phenotype annotations of single-gene genotypes
Description: abnormal function of the plasma protein cascade triggered by direct contact with pathogen surfaces
Identifier: MP:0002472
Parent terms: is a abnormal complement pathway

Genes whose perturbation gives this phenotype (8):
- C3 (complement component 3): C3<tm1Hrc>/C3<tm1Hrc> PMID:21943708
- Cd55 (CD55 molecule, decay accelerating factor for complement): Cd55<tm1Song>/Cd55<tm1Song> PMID:9892684
- Cfb (complement factor B): Cfb<tm1Hrc>/Cfb<tm1Hrc> PMID:9238044
- Cfd (complement factor D): Cfd<tm1Yxu>/Cfd<tm1Yxu> PMID:11724962; Cfd<tm1Yxu>/Cfd<tm1Yxu> PMID:15585877
- Cfi (complement component factor i): Cfi<em1Jiwe>/Cfi<em1Jiwe> PMID:34149444
- Cfp (complement factor properdin): Cfp<tm1Song>/Y PMID:17916747; Cfp<tm1Song>/Cfp<tm1Song> PMID:20941861
- Cpb2 (carboxypeptidase B2): Cpb2<tm1Nok>/Cpb2<tm1Nok> PMID:15383602
- Masp1 (MBL associated serine protease 1): Masp1<tm1Tefu>/Masp1<tm1Tefu> PMID:21943708
